Organism: Homo sapiens
Source: DGIdb

Targets (4):
- GRIA1 (glutamate ionotropic receptor AMPA type subunit 1): modulator; GuideToPharmacology
- GRIA3 (glutamate ionotropic receptor AMPA type subunit 3): modulator; GuideToPharmacology
- GRIA2 (glutamate ionotropic receptor AMPA type subunit 2): modulator; GuideToPharmacology
- GRIA4 (glutamate ionotropic receptor AMPA type subunit 4): modulator; GuideToPharmacology

Compound: LY503430
